# negative regulation of CD8-positive, alpha-beta T cell differentiation (GO:0043377)

Organism: Mus musculus
Source: miEAA, GO Annotations indirect mature

microRNAs (9):
mmu-miR-155-3p mmu-miR-155-5p mmu-miR-329-3p mmu-miR-362-3p mmu-miR-466f-3p mmu-miR-466i-3p mmu-miR-466q mmu-miR-467f mmu-miR-669f-3p
